GO term: CUC codon-amino acid adaptor activity
Species: Nakaseomyces glabratus CBS 138
Database: Gene Ontology annotations
Description: A triplet codon-amino acid adaptor activity that recognizes a CUC codon.
Identifier: GO:0033418
Synonyms: CTC codon-amino acid adaptor activity
Parent terms: is a triplet codon-amino acid adaptor activity
Aspect: molecular function
Evidence codes: ISM sequence model

Genes annotated directly (1):
- tL(GAG)1 (tRNA-Leu): enables, ISM PMID:9023104
